# negative regulation of endocytic recycling (GO:2001136)

Organism: Drosophila melanogaster
Source: FlyEnrichr library GO Biological Process GeneRIF Predicted zscore
Set type: genes predicted for the term from their co-expression with genes already linked to it

Genes (35):
cnk, Lam, AGO2, kto, Klp61F, arm, Arf1, tsh, Akap200, Pi3K92E, emb, Spc105R, Vang, Pak3, Pp1-87B, Cyfip, Cdc42, Sec6, ex, Dark, SMC1, Src42A, aop, Iswi, Dp1,
cpa, cpb, drk, Cul4, Moe, Ge-1, Map205, pds5, Akt, Hem
